# l-glutamate transmembrane transporter activity

Organism: Homo sapiens
Source: Harmonizome dataset GO Molecular Function Annotations
Set type: molecular function
Association: gene-molecular function associations from curated gene annotations
Measurement: association by literature curation

Catalysis of the transfer of L-glutamate from one side of a membrane to the other. L-glutamate is the anion of 2-aminopentanedioic acid. (Gene Ontology, GO_0005313)

Genes (13):
SLC17A6, SLC17A7, SLC17A8, SLC1A1, SLC1A2, SLC1A3, SLC1A6, SLC1A7, SLC25A12, SLC25A13, SLC25A22, SLC38A7, SLC7A11

Link: http://amigo.geneontology.org/amigo/term/GO:0005313
